Cataract
Homo sapiens, Harmonizome dataset DISEASES Curated Gene-Disease Association Evidence Scores 2025

Partial or complete opacity of the crystalline lens of one or both eyes that decreases visual acuity and eventually results in blindness. Some cataracts appear in infancy or in childhood, but most develop in older individuals. (Sternberg Diagnostic Surgical Pathology, 3rd ed.). Partial or complete opacity of the crystalline lens of one or both eyes that decreases visual acuity and eventually results in blindness. Some cataracts appear in infancy or in childhood, but most develop in older individuals. (Sternberg Diagnostic Surgical Pathology, 3rd ed.)|Partial or complete opacity on or in the lens or capsule of one or both eyes, impairing vision or causing blindness. The many kinds of cataract are classified by their morphology (size, shape, location) or etiology (cause and time of occurrence). (Dorland, 27th ed) (Experimental Factor Ontology, EFO_0001059)

Set type: disease
Association: gene-disease associations by integrating evidence from manual literature curation
Measurement: association by literature curation

Genes (96):
GALT TDRD7 UNC45B LIM2 PSMC3 WFS1 SLC16A12 MED27 MVK CRYAB SLC33A1 RDH11 CTDP1 COL2A1 CRYAA HMX1 BFSP2 BFSP1 CRYGS CRYGB CRYGC CRYGD LEMD2 SIX6 GJA1
MSMO1 DNMBP NOP10 RECQL4 ABHD12 IARS2 SLC2A1 MYH9 TKFC PANK4 MIP GLS GJA3 GJA8 VPS4A PEX7 DMPK VSX2 VIM AGK MAF FAR1 VCAN OPA3 EPHA2
ARL2 CRYBA2 CRYBA1 CRYBA4 CYP27A1 EPG5 GFER FOXE3 ERCC1 ERCC6 AGPS GCNT2 EBP RAB3GAP2 RAB3GAP1 SRD5A3 CHMP4B KCNA4 FTL NUP188 PHYH ERCC2 DKC1 GNPAT ABHD5
PIK3C2A KCNJ13 NHS TRPM3 LONP1 SMG8 INPP5K COPB1 PISD LSS CRYBB2 CRYBB3 CRYBB1 FYCO1 OCRL GALK1 CLPB COL11A1 SIPA1L3 HSF4 PITX3
